Organism: Homo sapiens
Source: miEAA, GO Annotations indirect mature

microRNAs (153):
hsa-let-7a-5p, hsa-let-7c-5p, hsa-let-7f-5p, hsa-miR-1-3p, hsa-miR-101-3p, hsa-miR-106a-5p, hsa-miR-106b-5p, hsa-miR-107, hsa-miR-1199-5p, hsa-miR-122b-5p, hsa-miR-124-3p, hsa-miR-1256, hsa-miR-125a-3p, hsa-miR-125a-5p, hsa-miR-1277-5p, hsa-miR-1297, hsa-miR-130b-3p, hsa-miR-130b-5p, hsa-miR-136-5p, hsa-miR-142-3p, hsa-miR-146a-3p, hsa-miR-146a-5p, hsa-miR-146b-5p, hsa-miR-148a-3p, hsa-miR-148b-3p,
hsa-miR-149-5p, hsa-miR-152-3p, hsa-miR-155-5p, hsa-miR-17-5p, hsa-miR-183-3p, hsa-miR-183-5p, hsa-miR-18a-3p, hsa-miR-190a-3p, hsa-miR-19a-3p, hsa-miR-19b-3p, hsa-miR-200a-5p, hsa-miR-200b-5p, hsa-miR-203a-3p, hsa-miR-20a-5p, hsa-miR-20b-5p, hsa-miR-219a-1-3p, hsa-miR-219a-2-3p, hsa-miR-219b-3p, hsa-miR-223-3p, hsa-miR-2681-5p, hsa-miR-26a-5p, hsa-miR-26b-5p, hsa-miR-27a-3p, hsa-miR-27b-3p, hsa-miR-29a-3p,
hsa-miR-29b-3p, hsa-miR-29c-3p, hsa-miR-301a-5p, hsa-miR-301b-5p, hsa-miR-30a-5p, hsa-miR-30b-5p, hsa-miR-30c-5p, hsa-miR-30d-5p, hsa-miR-30e-5p, hsa-miR-31-5p, hsa-miR-3125, hsa-miR-3129-3p, hsa-miR-3163, hsa-miR-335-5p, hsa-miR-3646, hsa-miR-365a-3p, hsa-miR-365b-3p, hsa-miR-3662, hsa-miR-3675-3p, hsa-miR-3675-5p, hsa-miR-3916, hsa-miR-3921, hsa-miR-3925-3p, hsa-miR-3927-5p, hsa-miR-3976,
hsa-miR-4255, hsa-miR-4272, hsa-miR-4279, hsa-miR-4282, hsa-miR-4465, hsa-miR-4466, hsa-miR-4502, hsa-miR-451a, hsa-miR-4534, hsa-miR-455-3p, hsa-miR-4653-3p, hsa-miR-4653-5p, hsa-miR-4699-5p, hsa-miR-4703-3p, hsa-miR-4706, hsa-miR-4709-3p, hsa-miR-4712-5p, hsa-miR-4714-3p, hsa-miR-4723-5p, hsa-miR-4749-5p, hsa-miR-4753-3p, hsa-miR-4760-3p, hsa-miR-4778-3p, hsa-miR-4796-3p, hsa-miR-486-3p,
hsa-miR-498-5p, hsa-miR-5011-5p, hsa-miR-513a-5p, hsa-miR-515-5p, hsa-miR-519d-3p, hsa-miR-519e-5p, hsa-miR-520d-5p, hsa-miR-524-5p, hsa-miR-526b-3p, hsa-miR-548ae-3p, hsa-miR-548ah-3p, hsa-miR-548aj-3p, hsa-miR-548am-3p, hsa-miR-548aq-3p, hsa-miR-548j-3p, hsa-miR-548x-3p, hsa-miR-5571-5p, hsa-miR-5582-3p, hsa-miR-5583-5p, hsa-miR-5682, hsa-miR-5694, hsa-miR-5698, hsa-miR-570-3p, hsa-miR-600, hsa-miR-629-3p,
hsa-miR-6513-3p, hsa-miR-6514-5p, hsa-miR-6516-5p, hsa-miR-675-5p, hsa-miR-6751-3p, hsa-miR-6758-5p, hsa-miR-6795-5p, hsa-miR-6807-5p, hsa-miR-6809-3p, hsa-miR-6825-5p, hsa-miR-6856-5p, hsa-miR-6859-5p, hsa-miR-6870-5p, hsa-miR-6871-3p, hsa-miR-6875-3p, hsa-miR-6885-3p, hsa-miR-6887-5p, hsa-miR-7106-5p, hsa-miR-7111-5p, hsa-miR-744-5p, hsa-miR-766-3p, hsa-miR-766-5p, hsa-miR-767-5p, hsa-miR-770-5p, hsa-miR-8082,
hsa-miR-9-5p, hsa-miR-93-5p, hsa-miR-98-5p

microRNA set: negative regulation of interleukin-1-mediated signaling pathway (GO:2000660)
